Organism: Homo sapiens
Source: MSigDB 2026.2.Hs, GO biological process

Members (145):
- NLRC4 (NLR family CARD domain containing 4)
- OGT (O-linked N-acetylglucosamine (GlcNAc) transferase)
- CRB2 (crumbs cell polarity complex component 2)
- TIMP4 (TIMP metallopeptidase inhibitor 4)
- TIMP3 (TIMP metallopeptidase inhibitor 3)
- CFL1 (cofilin 1)
- CST3 (cystatin C)
- SEMG2 (semenogelin 2)
- TRAF3 (TNF receptor associated factor 3)
- SNX33 (sorting nexin 33)
- ADAM9 (ADAM metallopeptidase domain 9)
- SERPINE2 (serpin family E member 2)
- TNF (tumor necrosis factor)
- TSPAN15 (tetraspanin 15)
- PTPN1 (protein tyrosine phosphatase non-receptor type 1)
- MELTF (melanotransferrin)
- CTSZ (cathepsin Z)
- PACSIN3 (protein kinase C and casein kinase substrate in neurons 3)
- UBXN2A (UBX domain protein 2A)
- PRSS37 (serine protease 37)
- AURKAIP1 (aurora kinase A interacting protein 1)
- GSAP (gamma-secretase activating protein)
- F12 (coagulation factor XII)
- NLRP7 (NLR family pyrin domain containing 7)
- SERPINE1 (serpin family E member 1)
- CAPN3 (calpain 3)
- FURIN (furin, paired basic amino acid cleaving enzyme)
- BAK1 (BCL2 antagonist/killer 1)
- KLKB1 (kallikrein B1)
- ADAM8 (ADAM metallopeptidase domain 8)
- CLN3 (CLN3 lysosomal/endosomal transmembrane protein, battenin)
- HDAC6 (histone deacetylase 6)
- RHBDD1 (rhomboid domain containing 1)
- SHH (sonic hedgehog signaling molecule)
- CYFIP2 (cytoplasmic FMR1 interacting protein 2)
- SH3D19 (SH3 domain containing 19)
- VTN (vitronectin)
- SPINK7 (serine peptidase inhibitor Kazal type 7)
- CST4 (cystatin S)
- ROCK1 (Rho associated coiled-coil containing protein kinase 1)
- ADRA2A (adrenoceptor alpha 2A)
- CDK5 (cyclin dependent kinase 5)
- TMEM98 (transmembrane protein 98)
- TIMP2 (TIMP metallopeptidase inhibitor 2)
- NKD2 (NKD inhibitor of Wnt signaling pathway 2)
- PLAUR (plasminogen activator, urokinase receptor)
- MMP14 (matrix metallopeptidase 14)
- RNF139 (ring finger protein 139)
- MAGEA3 (MAGE family member A3)
- CCBE1 (collagen and calcium binding EGF domains 1)
- APP (amyloid beta precursor protein)
- HDAC2 (histone deacetylase 2)
- CASP8 (caspase 8)
- RUNX1 (RUNX family transcription factor 1)
- TIMP1 (TIMP metallopeptidase inhibitor 1)
- BAG2 (BAG cochaperone 2)
- TNP2 (transition protein 2)
- S100A10 (S100 calcium binding protein A10)
- GAS1 (growth arrest specific 1)
- SPINK6 (serine peptidase inhibitor Kazal type 6)
- CSTB (cystatin B)
- SERPINF2 (serpin family F member 2)
- CLEC3B (C-type lectin domain family 3 member B)
- IL1B (interleukin 1 beta)
- DNAJC1 (DnaJ heat shock protein family (Hsp40) member C1)
- PRELID1 (PRELI domain containing 1)
- RCN3 (reticulocalbin 3)
- NR1H3 (nuclear receptor subfamily 1 group H member 3)
- ECM1 (extracellular matrix protein 1)
- PRNP (prion protein (Kanno blood group))
- MIR152 (microRNA 152)
- SNX9 (sorting nexin 9)
- MYH9 (myosin heavy chain 9)
- HPN (hepsin)
- VSIR (V-set immunoregulatory receptor)
- PLAT (plasminogen activator, tissue type)
- NRDC (nardilysin convertase)
- PARL (presenilin associated rhomboid like)
- FETUB (fetuin B)
- EPPIN (epididymal peptidase inhibitor)
- PERP (p53 apoptosis effector related to PMP22)
- GSN (gelsolin)
- FGFR4 (fibroblast growth factor receptor 4)
- BAG6 (BAG cochaperone 6)
- TM4SF20 (transmembrane 4 L six family member 20)
- CLN6 (CLN6 transmembrane ER protein)
- SPOPL (speckle type BTB/POZ protein like)
- HPSE (heparanase)
- TBC1D10A (TBC1 domain family member 10A)
- PLGRKT (plasminogen receptor with a C-terminal lysine)
- SEMG1 (semenogelin 1)
- TANK (TRAF family member associated NFKB activator)
- GSK3B (glycogen synthase kinase 3 beta)
- ACP4 (acid phosphatase 4)
- STUB1 (STIP1 homology and U-box containing protein 1)
- CLN8 (CLN8 transmembrane ER and ERGIC protein)
- CHAC1 (ChaC glutathione specific gamma-glutamylcyclotransferase 1)
- MIR126 (microRNA 126)
- SPINK14 (serine peptidase inhibitor Kazal type 14 (putative))
- F2 (coagulation factor II, thrombin)
- IDE (insulin degrading enzyme)
- SERPINB4 (serpin family B member 4)
- CSTA (cystatin A)
- FADD (Fas associated via death domain)
- IL10 (interleukin 10)
- A2ML1 (alpha-2-macroglobulin like 1)
- SPOP (speckle type BTB/POZ protein)
- SERPINB13 (serpin family B member 13)
- ANXA2P2 (annexin A2 pseudogene 2)
- IST1 (IST1 factor associated with ESCRT-III)
- LRRK2 (leucine rich repeat kinase 2)
- USP17L2 (ubiquitin specific peptidase 17 like family member 2)
- SVBP (small vasohibin binding protein)
- APOE (apolipoprotein E)
- ENO1 (enolase 1)
- SERPINB8 (serpin family B member 8)
- ASPH (aspartate beta-hydroxylase)
- BAD (BCL2 associated agonist of cell death)
- PRSS22 (serine protease 22)
- SUFU (SUFU negative regulator of hedgehog signaling)
- TSPAN17 (tetraspanin 17)
- MMP2 (matrix metallopeptidase 2)
- PSENEN (presenilin enhancer, gamma-secretase subunit)
- ANGPTL8 (angiopoietin like 8)
- AKT1 (AKT serine/threonine kinase 1)
- PLAU (plasminogen activator, urokinase)
- NEDD8 (NEDD8 ubiquitin like modifier)
- ANXA2 (annexin A2)
- THBS1 (thrombospondin 1)
- KNG1 (kininogen 1)
- GRN (granulin precursor)
- CR1 (complement C3b/C4b receptor 1 (Knops blood group))
- SPOCK3 (SPARC (osteonectin), cwcv and kazal like domains proteoglycan 3)
- TSPAN5 (tetraspanin 5)
- TNFRSF1B (TNF receptor superfamily member 1B)
- SERPINB1 (serpin family B member 1)
- SNX12 (sorting nexin 12)
- SPINK9 (serine peptidase inhibitor Kazal type 9)
- MDM2 (MDM2 proto-oncogene)
- TRIM32 (tripartite motif containing 32)
- IFNG (interferon gamma)
- RHOBTB3 (Rho related BTB domain containing 3)
- PTPN3 (protein tyrosine phosphatase non-receptor type 3)
- ASTL (astacin like metalloendopeptidase)
- TNP1 (transition protein 1)

Gene set: GOBP_REGULATION_OF_PROTEOLYSIS
regulation of proteolysis
Exact source: GO:0030162
